Organism: Danio rerio
Source: Gene Ontology annotations
Aspect: biological process
Evidence codes: IDA direct assay

Genes annotated directly (1):
- sting1 (stimulator of interferon response cGAMP interactor 1): acts upstream of or within, IDA PMID:23091644

Further genes annotated to more specific terms (10):
banf1, cgasa, ctps1a, gapdh, gpatch3, ilrun, mavs, pias4a, zbtb16a, zbtb16b

GO term: regulation of type I interferon production
Any process that modulates the frequency, rate, or extent of interferon type I production. Type I interferons include the interferon-alpha, beta, delta, episilon, zeta, kappa, tau, and omega gene families.
Identifier: GO:0032479
Synonyms: regulation of type I IFN production
Parent terms: is a regulation of cytokine production
Regulates: regulates type I interferon production
Child terms with annotated genes: negative regulation of type I interferon production (5); positive regulation of type I interferon production (6); regulation of interferon-alpha production (1); regulation of interferon-beta production (1)
